Organism: Rattus norvegicus
Source: Gene Ontology annotations
Aspect: biological process
Evidence codes: ISO sequence orthology

Genes annotated directly (1):
- Nlrp6 (NLR family, pyrin domain containing 6): acts upstream of or within, ISO

Further genes annotated to more specific terms (16):
Map1lc3b, Ptger1, Prkce, Adora3, Ptger3, Sytl2, Atg7, Atg5, Ada, Ptger2, P2ry2, Adora1, Cyba, Ptger4, Alox12b, Egfr

GO term: regulation of mucus secretion
Any process that modulates the frequency, rate or extent of the regulated release of mucus from a cell or a tissue.
Identifier: GO:0070255
Synonyms: regulation of mucus production
Parent terms: is a regulation of body fluid levels; is a regulation of secretion; is a regulation of multicellular organismal process
Regulates: regulates mucus secretion
Child terms with annotated genes: negative regulation of mucus secretion (6); positive regulation of mucus secretion (12)
